RRBP1
Homo sapiens, Enrichr library huMAP

Set type: proteins that physically interact with the named protein or belong to its complex
Resource: http://proteincomplexes.org/

Genes (17):
- RPL10 (ribosomal protein L10)
- RPL11 (ribosomal protein L11)
- RPL13 (ribosomal protein L13)
- RPL14 (ribosomal protein L14)
- RPL3 (ribosomal protein L3)
- RPL30 (ribosomal protein L30)
- RPS15A (ribosomal protein S15a)
- RPS17 (ribosomal protein S17)
- RPS20 (ribosomal protein S20)
- RPS25 (ribosomal protein S25)
- RPS3 (ribosomal protein S3)
- RPS3A (ribosomal protein S3A)
- RPS4X (ribosomal protein S4 X-linked)
- RPS5 (ribosomal protein S5)
- RPS8 (ribosomal protein S8)
- RPS9 (ribosomal protein S9)
- USP10 (ubiquitin specific peptidase 10)
